Organism: Candidozyma auris
Source: Gene Ontology annotations
Aspect: biological process
Evidence codes: IEA electronic annotation

Genes annotated directly (1):
- B9J08_003800: acts upstream of or within, IEA

GO term: protein K63-linked deubiquitination
A protein deubiquitination process in which a K63-linked ubiquitin chain, i.e. a polymer of ubiquitin formed by linkages between lysine residues at position 63 of the ubiquitin monomers, is removed from a protein.
Identifier: GO:0070536
Parent terms: is a protein deubiquitination
